Organism: Homo sapiens
Source: Enrichr library ARCHS4 TFs Coexp
Set type: genes whose expression correlates most with the named gene across public RNA-seq samples
Resource: http://amp.pharm.mssm.edu/archs4

Genes (299):
KLRC1, TMEM156, DGLUCY, CTC-432M15.3, GIMAP6, ARHGDIB, RPL32P9, ACTG1P15, TMEM273, LDLRAD4, BMAL1, RP11-12M9.4, CH17-270A2.2, AD000671.6, RPL23AP31, SLC7A5P1, GZF1, RP11-44F14.1, ZFP36L2, IKZF5, AC110926.4, RCSD1, AMFR, CD244, PER1,
SPSB3, P2RX7, RPL23AP55, IER2, NEK8, PRAM1, U2AF1L4, B3GAT2, PPP1R15A, RP11-259P6.3, FES, RP11-267J23.1, AC000367.1, TRADD, RPS14P8, IL10RA, RP11-104D3.2, FRG1EP, TMEM50B, TRIM74, AP006285.2, HCG4P11, NR4A1, GPR65, RP11-307A17.2,
BTG2, PIK3IP1, NCR2, PLA2G6, DHFR2, KLRB1, CD300LF, LAT2, ACTR3C, H3-5, IHO1, ARHGAP15, RPS6P25, SNRPEP2, DNM1P46, MYADM, TOX, BCAS2P2, IL4I1, TRAT1, AC245100.1, RP4-765C7.2, SNRPCP3, RPL21P107, PDCD4,
IZUMO2, EEF1A1P36, KLF4, CLK1, DNAJB1, MYADML, HIF3A, C1orf56, EEF1A1P7, KLF6, APOOL, FAM30B, B2M, RP4-583P15.15, NFKBIZ, C1orf162, GIMAP2, TBXA2R, RAB37, FOSB, SLC9A7P1, ANKRD19P, C1orf167, CTD-2521M24.4, STK17B,
ZFAND2A, ACTBP14, RP1-130H16.18, BTG1P1, CLN3, INPP5D, RLIMP2, TNFRSF18, HCAR1, AC241585.1, ELMO1, HLA-DMA, RPL7P15, YPEL5, KRT89P, LYPD4, RP11-330L19.2, EXOC3L2, GGT5, ARL4A, NFKBIA, IQCN, RGS1, ACTG1P19, EIF4A1P4,
RPL3P2, MIA-RAB4B, TSC22D3, KRT86, TRMT10B, ZBTB25, FXYD5, SP140L, CYTIP, SIGLEC7, EEF1A1P9, MSX2P1, SH2D1B, LTB4R, CD69, CCDC170, ACTBP1, EEF1A1P28, TNFAIP3, IL17RB, LRMDA, SLC25A45, RHOH, HPGDS, GABRA3,
BIN2P2, RNASEK-C17orf49, RPL31P33, JUND, ZNF333, ADGRD2, QTRT1, RGS2, ERN1, IL23R, MAN1C1, RPL39P5, EIF4A2P3, DAZAP2, AL354828.2, AC016712.1, SLIRP-OT1, LAP3P2, AL353898.1, C16orf54, LMBR1L, DEF6, EEF1A1P16, XXBAC-BPG248L24.12, GPR183,
STING1, RP11-217O12.1, ACTBP9, CH507-42P11.8, TRDC, ATF7IP2, TMEM71, CCR6, CTSW, LDHAP3, CENPCP1, IL7R, JUNB, RASSF5, HMGB1P8, ACTBP2, JUN, RP11-599B13.6, ICOS, RGS9, TSPAN32, LDHAP7, ZBTB16, PTGDR2, PTPN22,
ARHGAP9, AP006285.1, CTD-2370N5.3, CATIP, C10orf143, ICAM2, TAPBPL, CD200R1, VWA5A, SHE, RELT, ACTBP6, ZFP36, LRRC36, SLC8B1, TMEM213, PLEKHM1P1, CSRNP1, NR4A2, CXCR4, CCNH, SENP3-EIF4A1, TAMALIN, LAIR1, MAST4,
KCNJ15, ZFP36L1, ACAP1, BTN3A1, FBXL8, CTD-2022H16.3, RPL3P12, TBC1D10C, DUSP10, TXK, ZNF716, ABC7-42391500H16.4, MTND5P10, CXCL12, AC111200.2, MAP3K8, RAPGEF6, EGR1, HEXD, ATF3, PTGDR, N4BP2L1, DDX5, SELL, ACTG1P9,
RP11-435I10.4, C2orf92, RP11-506H20.2, SRSF5, TNFSF13B, JAML, IL16, TESPA1, RNF168, PARVG, RBBP4P3, LPAR5, CXorf65, EIF1, ING3, RPL7P33, RP11-167N4.4, CCDC159, CHMP1B, TMIGD2, SYTL1, CAT, MOGAT3, AMD1P4, RASGEF1B,
BTG1, RSRP1, EEF1A1P30, SLC4A10, ITFG2, MTND4P30, MTCO3P9, XXYAC-YRM2136_A.2, AP1G2, LST1, ANXA2R, MDM4, VENTXP4, SCML4, H3-3B, CASP8, RASSF1, GPR68, RP11-407P2.1, RP3-499B10.3, LTC4S, RP1-228P16.1, MTCO1P53, CMTM1

Set: FOS human tf ARCHS4 coexpression
